# GOBP_POSITIVE_REGULATION_OF_CENTRIOLE_ELONGATION

Organism: Homo sapiens
Source: MSigDB 2026.2.Hs, GO biological process

positive regulation of centriole elongation

Members (7):
POC1B, CEP120, CEP295, PPP1R35, CPAP, VPS4B, CCDC15

Exact source: GO:1903724
